# transcription regulatory region sequence-specific DNA binding (GO:0000976)

Organism: Danio rerio
Source: FishEnrichr library GO Molecular Function 2018
Set type: genes annotated to a Gene Ontology molecular function

Genes (394):
arid3a, arid3b, ascl1a, ascl1b, atf4a, atf4b, atf5a, atf5b, bach1b, barhl1a, barhl1b, barhl2, barx1, barx2, bcl6ab, bcl6b, bhlhe40, bhlhe41, bmal1a, cdx1b, cdx4, cux1a, cux1b, cux2a, cux2b,
dbpa, dbpb, drl, epas1b, fev, fezf2, foxa1, foxa2, foxh1, foxk1, foxk2, foxn1, foxn4, gb:ai877918, gb:am422109, gfi1b, glis2a, glis2b, helt, her1, her11, her12, her13, her15, her2,
her4.1, her5, her7, her8, her8a, hes1, hes2, hes3, hes4, hes6, hey1, hey2, heyl, hhex, hic1l, hif1ab, hif1al, hlfa, hlfb, hnf1a, hnf1ba, hnf1bb, hoxa4a, hoxb4a, hoxc4a,
hoxd4a, irf2bp1, irf2bp2a, irf2bp2b, irf2bpl, jmjd1ca, jmjd1cb, kdm3b, klf3, klf6a, klf7b, LOC100001242, LOC100001832, LOC100148620, LOC100149352, LOC100150619, LOC100329258, LOC100329723, LOC100330167, LOC100330321, LOC100332070, LOC100332458, LOC100332787, LOC100333012, LOC100333031,
LOC100534765, LOC100534892, LOC100534908, LOC100535113, LOC100535286, LOC100535385, LOC100536030, LOC100536312, LOC100536348, LOC100536587, LOC100536609, LOC100536649, LOC100537032, LOC100537377, LOC100537400, LOC100537431, LOC100537572, LOC100537584, LOC100537891, LOC100538196, LOC101882607, LOC101882721, LOC101883087, LOC101883230, LOC101883642,
LOC101883936, LOC101884482, LOC101884528, LOC101884850, LOC101885678, LOC101885996, LOC101886047, LOC101887036, LOC103909914, LOC103911588, LOC103911606, LOC108181150, LOC108183429, LOC108183430, LOC108184006, LOC557537, LOC569391, LOC572670, lyl1, mafk, max, mef2aa, mef2ca, mef2d, meox1,
mier1a, mier1b, mier2, mier3a, mier3b, mta1, mta2, mta3, myt1a, myt1b, myt1la, nfe2, nfe2l1a, nfe2l1b, nfe2l2a, nfe2l2b, nfe2l3, nfxl1, nhlh2, nono, nr1d1, nr1d2b, nr1d4a, nr1d4b, nr1h3,
nr1h4, nr1h5, nr1i2, nr4a1, nr4a2a, nr4a2b, nr4a3, nr5a1a, nr5a1b, nr5a2, nr5a5, nrf1, nrip1a, nrip1b, pcgf5a, pcgf5b, pcgf6, per1a, per1b, per2, per3, phf12a, phf12b, pparaa, pparab,
pparda, ppardb, pparg, prdm11, prdm12b, prdm13, prdm14, prdm1a, prdm1b, prdm1c, prdm2a, prdm2b, prdm4, prdm5, pspc1, puraa, purab, purba, purbb, purg, raraa, rarab, rarga, rargb, rel,
rela, relb, sars1, setx, sfpq, si:ch1073-127d16, si:ch211-110e21, si:ch211-161m3, si:ch211-162i8, si:ch211-210b2, si:ch211-212k5, si:ch211-222k6, si:ch211-223a21, si:ch211-226o13, si:ch211-235i11, si:ch211-241e1, si:ch211-262e15, si:ch211-276c2, si:ch73-144d13, si:ch73-221f6, si:ch73-266f23, si:ch73-299h12, si:ch73-367f21, si:ch73-40a17, si:dkey-10f23,
si:dkey-111k8, si:dkey-15h8, si:dkey-226l10, si:dkey-237m9, si:dkey-240n22, si:dkey-253d23, si:dkey-256i11, si:dkey-261j4, si:dkey-262g12, si:dkey-30f3, si:dkey-66i24, si:dkey-77f5, si:dkeyp-104f11, si:dkeyp-2e4, si:dkeyp-35e5, si:dkeyp-53d3, si:rp71-1h20, si:zfos-44a5, six1a, six1b, six2a, six2b, six3a, six3b, six4a,
six4b, six5, six6a, six6b, six7, six9, srfa, srfb, tal1, tal2, tefa, tefb, tfap2a, tfap2b, tfap2c, tfap2d, tfap2e, thraa, thrab, thrb, twist1b, vdra, vdrb, wu:fe17e08, zgc:101130,
zgc:110821, zgc:112977, zgc:112998, zgc:113119, zgc:113209, zgc:113294, zgc:113295, zgc:113343, zgc:113348, zgc:136308, zgc:153116, zgc:162936, zgc:162948, zgc:162958, zgc:162962, zgc:162972, zgc:163077, zgc:165515, zgc:171551, zgc:171673, zgc:171727, zgc:171901, zgc:172128, zgc:173577, zgc:173624,
zgc:173702, zgc:173705, zgc:173714, zgc:173726, zgc:174263, zgc:174310, zgc:174314, zgc:174315, zgc:174653, zgc:174696, zgc:174704, zgc:175284, zgc:193790, zgc:194336, zic1, zic2a, zic2b, zic3, zic4, zic5, zic6, znf1002, znf1005, znf1008, znf1010,
znf1040, znf1041, znf1043, znf1046, znf1053, znf1059, znf1061, znf1064, znf1066, znf1068, znf1069, znf1070, znf1072, znf1073, znf1077, znf1078, znf1079, znf1144, znf1147, znf1153, znf1154, znf1157, znf1159, znf1160, znf1161,
znf1162, znf1168, znf1169, znf1173, znf1177, znf1178, znf1179, znf1181, znf1184, znf1187, znf143b, znf16l, znf407, znf45l, znf569l, znf750, znf971, znf982, znf989
